Organism: Caenorhabditis elegans
Source: Alliance of Genome Resources disease annotations
Evidence codes: IEA electronic annotation

Associated genes (1):
- ung-1 (Uracil-DNA glycosylase): implicated via orthology, IEA based on UNG (Hsa)

Further genes annotated to more specific terms (3):
- sta-1 (Signal transducer and activator of transcription 1)
- mvk-1 (GHMP kinase C-terminal domain-containing protein)
- F46H5.4 (C2 DOCK-type domain-containing protein)

Disease: dysgammaglobulinemia
A selective immunoglobulin deficiency disease that is caused by a reduction in some types of gamma globulins.
Identifier: DOID:11702
Synonyms: dysgammaglobulinemias
Parent terms: is a selective immunoglobulin deficiency disease; is a blood protein disease
Child terms with annotated genes: hyperimmunoglobulin syndrome (4)
